# GOBP_RESPONSE_TO_HUMAN_CHORIONIC_GONADOTROPIN

Organism: Mus musculus
Source: MSigDB 2026.2.Mm, GO biological process

response to human chorionic gonadotropin

Members (5):
- Edn1 (endothelin 1)
- Ednra (endothelin receptor type A)
- Gclc (glutamate-cysteine ligase, catalytic subunit)
- Cyp51 (cytochrome P450, family 51)
- Gclm (glutamate-cysteine ligase, modifier subunit)

Exact source: GO:0044752
